GO term: artery smooth muscle contraction
Species: Canis lupus familiaris
Database: Gene Ontology annotations
Description: A process in which force is generated within smooth muscle tissue, resulting in a change in muscle geometry. This process occurs in the artery. Force generation involves a chemo-mechanical energy conversion step that is carried out by the actin/myosin complex activity, which generates force through ATP hydrolysis. The artery is a vessel carrying blood away from the heart.
Identifier: GO:0014824
Parent terms: is a tonic smooth muscle contraction; is a vascular associated smooth muscle contraction
Aspect: biological process
Evidence codes: IEA electronic annotation

Genes annotated directly (2):
- EDN1 (endothelin 1): involved in, IEA
- EDNRA (endothelin receptor type A): involved in, IEA
